Organism: Homo sapiens
Source: Enrichr library Jensen COMPARTMENTS
Set type: proteins located in a subcellular compartment
Resource: http://compartments.jensenlab.org/

Genes (12):
AP2A1, AP2A2, AP2B1, AP2M1, AP2S1, CLTA, CLTB, EPS15, EPS15L1, SGIP1, SLC18A3, SYNJ1

Set: Clathrin coat of coated pit
